Transcription factor: OBP3 (AT3G55370)
Organism: Arabidopsis thaliana
Source: AGRIS AtRegNet (part 4 of 4)

DAP-seq targets, PMID 27203113, continued:
ATMPK13, ATMS1, AtMT4b, AtMYB103, ATMYC1, ATN, ATN1, ATOZI1, ATP-PRT2, ATPK7, ATPMEPCRD, ATPXG2, ATR, ATR2, ATRBP45C, ATRER1A, ATRER1C1, ATRPAC42, ATRX, ATRZ-1A, ATS1, ATS3, AtS40-3, ATSERAT3;1, ATSPS4F,
ATSYP24, ATTPS6, AtVEX1, ATVPS33, ATX1, ATXR6, ATZW10, AUF1, AUG2, AUG4, AUG7, AUL1, AUX1, AVA-P1, AVA-P2, AVA-P4, AVP1, AXR1, AXS2, AZG2, AZI1, B ALPHA, B120, B160, BAC2,
BAG1, BAG2, BAM1, BAM2, BAM3, BAM4, BAN, BARS1, BAS, BAS1, BASL, BAT1, BAT5, BBD1, BBM, BBX12, BBX13, BBX14, BBX15, BBX16, BBX18, BBX19, BBX21, BBX26, BBX28,
BBX30, BBX8, BCA3, BCA6, BCAT-1, BCAT4, BCAT7, BCCP2, BCE2, BCP1, BEE1, BEE2, BEE3, BEH1, BEH3, BEL1, BEL10, BES1, BETA-OHASE 1, BETA-OHASE 2, BETA-VPE, BFT, BGAL1, BGAL10, BGAL12,
BGAL14, BGAL2, BGAL3, BGAL4, BGAL5, BGAL8, BGAL9, BGLU1, BGLU15, BGLU16, BGLU17, BGLU19, BGLU2, BGLU22, BGLU28, BGLU31, BGLU32, BGLU33, BGLU4, BGLU40, BGLU41, BGLU46, BGLU47, BGLU6, BGLU7,
BG_PPAP, bHLH071, bHLH093, bHLH104, bHLH121, BHLH32, BHLH92, BI1, BIGYIN, BIK1, BIM1, BIN2, BIP1, BIP2, BKI1, BLH1, BLH11, BLH2, BLH3, BLH4, BLH5, BLH7, BLI, BLT, BME3,
BMY3, BNQ2, BOB1, BON1, BON2, BON3, BOP1, BOP2, BOR1, BOR4, BOU, BPA1, BPC3, BPEp, BPM1, BPS2, BR6OX2, BRC1, BRCA2B, BRCC36A, BRG1, BRG2, BRG3, BRH1, BRI1,
BRL1, BRL2, BRL3, BRS1, BRX, BRX-LIKE3, BRXL1, BRXL4, BSK1, BSK2, BSK5, BSK6, BSK7, BSK8, BSL2, BST1, BT1, BT2, BT4, BTI1, BTI2, BTS, BUB3.1, BUB3.2, BUBR1,
BXL1, bZIP, bZIP16, bZIP19, bZIP2, bZIP23, BZIP25, BZIP27, bZIP3, bZIP4, bZIP42, bZIP44, bZIP5, bZIP52, BZIP53, bZIP6, BZIP60, BZIP61, bZIP7, bZIP70, bZIP75, BZIP9, BZO1, BZO2H3, BZS1,
C/VIF1, C4H, CA1, CA2, CAB2, CAD1, CAD3, CALS1, CalS7, CAM1, CAM4, CAM5, CAM8, CAMBP25, Cand1, CAND1, Cand7, CAP1, CARA, CARB, CASP3, CASP5, CAT2, CAT4, CAX3,
CB5-B, CB5-C, CB5-D, CB5-E, CBF4, CBL, CBL10, CBL2, CBL5, CBSX5, CBSX6, CCB1, CCB3, CCD7, CCD8, CcdA, CCH, CCP1, CCP2, CCR1, CDC20.4, cdc2cAt, CDC48, CDC48B, CDF1,
CDF2, CDF3, CDI, CDKD1;1, CDPK19, CDPK6, CDPK9, CDS4, CDS5, CDT1, CDT1A, CDT1B, CEF, CEL3, CEN2, CEP3, CER10, CER3, CER7, CERK1, CESA6, CESA9, CF9, CGA1, CH1,
CHI, CHIA, CHIL, CHLI1, CHR17, CHR23, CHR34, CHR38, CHX10, CHX11, CHX12, CHX18, CHX20, CHX24, CHX3, CIA2, CIB1, CIB22, CIB5, CID10, CID11, CID12, CID3, CID4, CID7,
CID8, CID9, CIL, CIP111, CIPK12, CIPK15, CIPK17, CIPK2, CIPK20, CIPK21, CIPK23, CIPK3, CIPK4, CIPK7, CK1, CKI1, ckl5, CKL6, ckl7, CKS, CKS1, CKX1, CKX3, CKX5, CKX6,
CKX7, CLA1, CLC-A, CLC-C, CLE1, CLE11, CLE14, CLE16, CLE17, CLE18, CLE19, CLE20, CLE21, CLE22, CLE25, CLE26, CLE27, CLE4, CLE41, CLE42, CLE43, CLE44, CLE45, CLE5, CLE7,
CLE8, CLE9, CLH2, CLL1, CLL2, CLO4, CLPR1, CLT1, CLUB, CM1, CML11, CML38, CML42, CMPG1, CMPG2, CMT1, CMT2, CNBT1, CNGC1, CNGC13, CNGC14, CNGC15, CNGC18, CNGC3, CNGC8,
CNX1, CO, COAD, COB, COBL7, COI1, COL2, COL4, COL5, COL9, COP1, COP9, COPT1, COPT2, COPT3, COPT4, COPT6, COR27, COX15, CP1, CPD, CPI1, CPK1, CPK13, CPK18,
CPK21, CPK23, CPK25, CPK28, CPK29, CPK30, CPK6, CPL3, Cpn60beta2, CPR1, CPSF160, cPT6, cPT8, cPT9, CPUORF7, CPZ, CR4, CRC, CRD1, CRF1, CRF10, CRF11, CRF12, CRF2, CRF3,
CRF4, CRF7, CRK, CRK1, CRK11, CRK14, CRK19, CRK24, CRK3, CRK38, CRK39, CRK41, CRLK1, CRLK2, CRN, CRR3, CRR7, CRS1, CRT1, CRT3, CRY1, CRY2, CRY3, CSA1, CSD2,
CSDP1, CSLA02, CSLA10, CSLA11, CSLB06, CSLC04, CSLC12, CSLC5, CSLD2, CSLE1, CSLG3, CSN5A, CSP3, CSR1, CSTF77, CSY3, CSY5, CTEXP, CUC1, CUC2, CUC3, CUL2, CUL4, CVL1, CVP2,
CW14, CW9, CWINV2, CWINV5, CXE12, CXE17, CXE5, CYC1BAT, CYCA1;1, CYCA1;2, CYCA2;3, CYCA2;4, CYCA3;3, CYCA3;4, CYCB1;4, CYCB2;1, CYCB2;2, CYCB3;1, CYCD3;1, CYCD3;2, CYCD3;3, CYCD4;1, CYCD4;2, CYCD5;1, CYCD6;1,
CYCP3;2, CYCP4;1, CYCT1;1, CYP38, CYP5, CYP51G1, CYP702A8, CYP705A12, CYP705A13, CYP705A21, CYP705A24, CYP705A25, CYP705A3, CYP706A1, CYP706A5, CYP706A6, CYP707A3, CYP708A2, CYP709B1, CYP710A1, CYP710A4, CYP711A1, CYP714A2, CYP715A1, CYP718,
CYP71A13, CYP71A15, CYP71A16, CYP71A23, CYP71A24, CYP71A25, CYP71A27, CYP71B12, CYP71B18, CYP71B19, CYP71B20, CYP71B21, CYP71B22, CYP71B36, CYP71B8, CYP722A1, CYP724A1, CYP72A14, CYP72C1, CYP735A2, CYP76C3, CYP76C6, CYP77B1, CYP78A5, CYP78A8,
CYP78A9, CYP79A3P, CYP79B3, CYP79C2, CYP81D1, CYP81D11, CYP81D2, CYP81D4, CYP84A4, CYP86A2, CYP86A4, CYP86A7, CYP86C2, CYP87A2, CYP88A3, CYP89A2, CYP89A5, CYP90D1, CYP91A2, CYP94C1, CYP94D1, CYP94D2, CYP96A1, CYP96A3, CYP96A9,
CYP97A3, CYP97B3, CYP98A9, CYS1, CYT1, CYTC-2, CYTC6A, CZF1, D27, D6PK, D6PKL1, DA1, DABB1, DAC, DAD2, DAF1, DAG1, DAG2, DAR2, DAR3, DAR4, DAR6, DAW1, DBP1, DCL1,
DCL3, DCL4, DCP5-L, DD11, DD18, ddf2, DDI1, DEG14, DEG15, DEG2, DEG6, DEK1, DEL1, DEL2, DELTA-OAT, DELTA-VPE, DER1, DFC, DFL1, DGAT3, DGK2, DGK4, DGK5, DGK6, DGK7,
DGL, DGL1, DGR1, DGS1, DHDPS1, DI19, DI21, DIM1B, DIN10, DIN11, DIN2, DIN9, DIR1, DIR6, DIS1, DiT1, DJ1A, DJ1F, DL1C, DL3, DME, DML1, DML2, DML3, DMP2,
DMS11, DMT2, DOF2, DOF2.4, DOT5, DPA, DPA4, DPB, DPBF2, DPMS3, DRB3, DREB26, DREB2A, DREB2B, DRIP1, DRIP2, DRNL, DRP3A, DRP5A, DSEL, DTA2, DTA4, DUF 10, DUF2, DUF8,
DUF9, DUR, DWA3, DWF1, DWF4, DXPS1, DXR, E12A11, E13L3, E2F3, EB1a, EB1B, EBF1, EBF2, EBP, EBS, EBS3, ECA2, ECA3, ECA4, ECH2, ECHIA, ECIP1, ECS1, ECT1,
ECT11, ECT2, ECT3, ECT4, ECT5, ECT8, ECT9, EDA11, EDA12, EDA14, EDA16, EDA18, EDA2, EDA21, EDA24, EDA3, EDA31, EDA32, EDA34, EDA40, EDA6, EDA9, EDD1, EDS16, EDS5,
eEF-1Bb1, EEL, EFE, EFR, EFS, EGL3, EGY1, EHB1, EHD1, EHD2, EICBP.B, EIF2 BETA, EIF4A-2, EIF4A1, EIF4E, eIF6A, EIL3, EIN2, EIN3, EIN4, EIR1, ELC-Like, ELF3, ELF4, ELF4-L2,
ELF4-L3, ELIP2, ELO3, EMB1030, emb1067, EMB1080, emb1129, emb1138, emb1187, EMB1241, EMB1290, emb1379, emb1427, EMB1467, emb1974, emb1997, emb2170, emb2171, EMB2279, EMB2296, EMB2369, EMB2656, EMB269, EMB2719, emb2726,
emb2731, emb2734, emb2735, emb2746, EMB2753, EMB2759, EMB2763, EMB2769, EMB2785, EMB2794, EMB2795, EMB2799, EMB3006, EMB3011, EMB3105, EMB3108, EMB3113, EMB3120, EMB3123, EMB3144, EMB3147, EMB506, EME1A, EME1B, ENODL14,
ENODL15, ENODL16, ENODL18, ENODL19, ENODL20, ENODL4, ENODL5, ENODL9, ENP, ENT4, ENT6, EP3, EPF1, EPF2, EPS1, ER, ERA1, ERCC1, ERD1, ERD10, ERD15, ERD2, ERD3, ERD4, ERD5,
ERD6, ERD7, ERF-1, ERF1, ERF104, ERF12, ERF13, ERF15, ERF3, ERF38, ERF4, ERF7, ERF73, ERF8, ERF9, ERO2, Erv1, ESC, ESD4, ESE2, ESE3, ESL1, ESM1, ESR1, ETL1,
ETO1, ETR2, ETT, EVE1, EXGT-A3, EXL2, EXL4, EXL5, EXL7, EXLB1, EXO70A1, EXO70D1, EXO70F1, EXO70G1, EXO70H4, EXO70H5, EXO70H7, EXO84B, EXP26, EXP3, EXPA1, EXPA10, EXPA14, EXPA15, EXPA19,
EXPA22, EXPA23, EXPA4, EXPA6, EXPA8, EXPA9, EXPB1, EXPB2, EXPB3, EXT12, EXT3, EXT4, EYE, F8H, FAB1, FAB1A, FAB1C, FAB1D, FAC1, FACT, FAD2, FAD3, FAF1, FAF3, FAF4,
FAH1, FAH2, FANCM, FAO3, FAP1, FAP2, FAR5, FAR8, FAS1, FAS2, FBA4, FBH1, FBH2, FBP, FBS1, FBS4, FBW2, FC1, FC2, FD, FD3, FdC2, FDH, FDM1, FED A,
FEI1, FER1, FES1, Fh5, FH6, FH8, FHL, FHY3, FIB2, FIB4, FIM1, FIO1, FIP37, FKBP13, FKD1, FKF1, FLA12, FLA13, FLA14, FLA15, FLA17, FLC, FLK, FLP, FLS3,
FLS6, FMA, FMO, FMO GS-OX1, FMO GS-OX3, FMO GS-OX4, FMO GS-OX5, FMO1, FNR2, FOA1, FOLB3, FOLK, FOP1, FP3, FPF1, FQR1, FRA1, FRA3, FRA8, FRB1, FRD3, FRK1, FRO8, FRS10, FRS12,
FRS3, FRS4, FRU, FRUCT5, FT, FTA, FTIP1, FTRA2, FTSH12, ftsh4, FTSZ2-2, FUM2, FUR1, FUS3, FUS5, FUT12, FUT2, FUT4, FWA, FZR2, G-TMT, G18E, G3Pp1, G3Pp5, G6PD1,
GA1, GA20OX1, GA20OX3, GA2OX2, GA2OX4, GA2OX7, GA2OX8, GA3OX1, GA3OX3, GA3OX4, GAD3, GAD4, GAE4, GAE5, GAE6, GAF1, GAI, GALS1, GALS2, GALS3, GALT1, GAMT2, GAS41, GASA1, GASA4,
GASA5, GASA6, GATA1, GATA11, GATA12, GATA13, GATA14, GATA15, GATA19, GATA20, GATA23, GATA27, GATA3, GATA4, GATA5, GATA6, GATA7, GATL10, GATL2, GATL3, GATL4, GATL5, GATL7, GAUT1, GAUT11,
GAUT12, GAUT14, GBF6, GC1, GC4, GDCH, GDH2, GDPD5, GDU1, GDU2, GDU4, GDU5, GDU6, GDU7, GEK1, GEX1, GGP1, GGPS1, GGPS6, GGT1, GH3.17, GH3.4, GH9B1, GH9B18, GH9B6,
GH9B7, GH9B8, GH9C2, GH9C3, GID1A, GID1B, GID1C, GIL1, GILT, GIS, GIS2, GL3, GLC, GlcNAc1pUT1, GlcNAc1pUT2, GLDP1, GLIP4, GLIP7, GLK2, GLL22, GLN1;5, GLR1.1, GLR1.3, GLR2.2, GLR2.4,
GLR2.5, GLR2.6, GLR2.7, GLR2.9, GLR3.6, GLTP2, GLTP3, GLU1, GLU2, GLUR2, GLX1, GLX2-1, GLX2-5, GLYI7, GMI1, GMII, GN, GNA1, GNC, GOA, GolS1, GolS4, GolS6, GONST1, GONST3,
GONST4, GOS12, GPAT1, GPAT3, GPAT6, GPDHp, GPK1, GPP1, GPT1, GPX2, GR-RBP1, GR-RBP3, GR1, GRF1, GRF11, GRF2, GRF3, GRF4, GRF5, GRF6, GRF8, GRI, GRIK2, GRP-3, GRP16,
GRP17, GRP3S, GRP9, GRV2, GRX480, GRXS13, GS2, GSA2, GSH1, GSH2, GSK1, GSL03, GSL04, GSL05, GSL09, GSL1, GSL11, GSL12, GSL8, GSO1, GSR2, GSTF10, GSTL1, GSTL3, GSTT2,
GSTU11, GSTU12, GSTU13, GSTU15, GSTU16, GSTU19, GSTU20, GSTU22, GSTU25, GSTU26, GSTU27, GSTU3, GSTU4, GSTU5, GSTU9, GT18, GT2, GT72B1, GTA2, GTC2, GTE4, GTE6, GTG2, GTL1, GTR1,
GulLO2, GulLO3, GulLO4, GulLO6, GulLO7, GUS2, GUS3, GUT1, GYRB1, GYRB2, H2AXA, HA1, HA11, HA2, HA3, HA6, HA8, HA9, HAB1, HAC2, HAC5, HAF01, HAG2, HAI1, HAI2,
HAI3, HAK5, HAM1, HAM4, HAP8, Haspin, HAT1, HAT14, HAT2, HAT22, HAT3, HAT3.1, HAT9, HB-1, HB-12, HB-2, HB-3, HB-7, HB-8, HB1, HB16, HB17, HB18, HB2, HB20,
HB21, HB22, HB23, HB25, HB30, HB31, HB32, HB33, HB34, HB4, HB5, HB51, HB53, HB6, HBI1, HCA2, HCF106, HCF136, HCF164, HCF208, HCHIB, HCS1, HD2C, HDA05, HDA15,
HDA6, HDA7, HDA9, HDG1, HDG10, HDG11, HDG12, HDG2, HDG3, HDG4, HDG8, HDG9, HDH, HDK, HEB1, HEC2, HEI10, HEMA3, HEMG2, HERK1, HEXO3, HHP1, HHP3, HINT 2, HIPP20,
HIPP21, HIPP25, HIPP27, HIR2, HIS4, HISN6B, HK1, HK2, HK5, HKL1, HKT1, HL, HLS1, HMA2, HMA4, HMA5, HMG1, HMG2, HMGB3, HMGB5, HMGB6, HMGS, HMT-1, HO2, HO4,
HOL1, HON5, Hop1, HOS15, HPL1, HR1, HRB1, HRS1, HS1, HSD2, HSF1, HSF4, HSFA1D, HSFA6B, HSFA7A, HSFB3, HSFB4, HSI2, HSL1, HSL2, HSP1, HSP17.6II, HSP70, Hsp70-15, Hsp70-2,
HSP81-3, HSP91, HSPRO2, HTA6, HUA1, HUA2, HVA22A, HVA22D, HVA22E, HVA22F, HVA22G, HVA22H, HXK1, HXK2, HXK3, HY5, HYP1, HYR1, IAA1, IAA12, IAA13, IAA14, IAA15, IAA16, IAA18,
IAA2, IAA28, IAA9, IAGLU, IAMT1, IAR4, IBR3, IBR5, IBS1, ICE1, ICK1, ICK3, ICK5, ICK6, ICL, ICS2, IDD1, IDD11, IDD14, IDD16, IDD2, IDD4, IDD5, IDD7, IDH-IV,
IDH2, IDL3, IDL4, IDL5, IDN2, IGMT2, IGMT5, IGPD, IKU1, ILA, ILL3, ILP1, ILR2, IMB1, IMK2, IMPA-4, IMPA-5, IMPA-6, IND, INH3, IP5PI, IP5PII, iPGAM1, IPK1, IPK2a,
IPK2BETA, IPS1, IPT1, IPT2, IPT5, IPT7, IQD1, IQD12, IQD13, IQD14, iqd15, IQD16, IQD19, iqd2, IQD22, IQD23, IQD24, IQD25, IQD26, IQD27, IQD28, IQD29, IQD3, IQD30, iqd32,
iqd33, Iqd4, IQD5, IQD6, IREG1, IRT1, IRT3, IRX1, IRX14, IRX14-L, IRX15, IRX15-L, IRX9, IRX9-L, ITN1, ITPK4, J2, J20, J8, JAL34, JAR1, JAX1, JAZ10, JAZ11, JAZ5,
JAZ7, JKD, JLO, JMJ14, JMJ18, JR1, JRG21, KAB1, KAC1, KAC2, KAK, KAN, KAN2, KAN3, KAT1, KCO2, KCO3, KCR1, KCS10, KCS12, KCS13, KCS19, KCS21, KCS5, KCS8,
KDTA, KEA1, KICP-02, KIN10, KIN11, KINESIN-13A, KIPK, KLCR2, KMS1, KMS2, KNAT2, KNAT3, KNAT4, KNAT5, KNAT6, KNAT7, KNU, KP1, KRP2, KRP6, KT1, KT2, KTF1, KUF1, KUOX1,
KUP11, KUP3, KUP5, KUP6, KUP9, La2, LAC1, LAC10, LAC12, LAC16, LAC5, LAC7, LAC8, LACS1, LACS3, LACS9, LAG1, LAG13, LARP1c, LARP6a, LAS, LAX1, LAX3, LBA1, LBD1,
LBD11, LBD15, LBD16, LBD18, LBD27, LBD38, LBD39, LBD4, LBD40, LBD5, LBD9, LBO1, LCBK1, LCR, LCR11, LCR12, LCR13, LCR15, LCR16, LCR17, LCR19, LCR2, LCR23, LCR24, LCR27,
LCR29, LCR30, LCR31, LCR34, LCR35, LCR36, LCR37, LCR39, LCR40, LCR41, LCR42, LCR43, LCR47, LCR48, LCR49, LCR5, LCR50, LCR54, LCR57, LCR6, LCR60, LCR63, LCR66, LCR67, LCR68,
LCR69, LCR7, LCR82, LCR85, LD, LDL3, LEC2, LECRKA4.2, LEJ2, LEP, LEW1, LFY, LGO, LGT8, LHCA4, LHCB2.1, LHT1, LHT7, LHW, LigB, LINC1, LINC3, LIS, LNG1, LNG2,
LOG1, LOG2, LOG3, LOG4, LOG5, LOG6, LOH2, LOJ, LOL1, LOL2, LON1, LON4, LOV1, LOX1, LOX3, LOX4, LOX5, LP1, LPAT5, LPLAT1, LPLAT2, LPP2, LPP3, LPP4, LPPepsilon1,
LPPepsilon2, LPR2, LpxB, LpxD2, LRB1, LRE, LrgB, LRL1, LRL2, LRR XI-23, LRX3, LSH1, LSH2, LSH3, LSH4, LSH5, LTI78, LTL1, LTP, LTP12, LTP2, LTPG2, LUG, LUH, LUL3,
LUL4, LUP1, LUP2, LURE1.2, LURE1.3, LURP1, LYK3, LYM2, M17, MAB1, MAC3A, MAD2, MAF1, MAF3, MAF4, MAF5, MAG1, MAKR2, MAKR3, MAKR4, MAKR5, MAKR6, MAM1, MAML-4, MAN1,
MAN7, MAP2B, MAP3KA, MAP65-7, MAP65-9, MAP70-2, MAP70-5, MAPKKK15, MAPKKK17, MAPKKK5, MAPKKK6, MAPKKK7, MAPKKK9, MAPR2, MAPR3, MAX2, MBD13, MBD7, MBD9, MBF1A, MBF1C, MBP2, MBR1, MBR2, MC6,
MC8, MC9, MCA1, MCM2, MCM5, MCM6, MCT1, MDAR4, MEE11, MEE13, MEE15, MEE21, MEE23, MEE3, MEE47, MEE55, MEE59, MEE62, MEE66, MEE9, MEF21, MEF29, MEKK1, MEMB11, MENG,
MES1, MES10, MES11, MES12, MES14, MES15, MES16, MES3, MES5, MES7, MFDX2, MFP1, MGDC, MGH3, MGP, MGT10, MGT3, MGT5, MGT7, MIA40, MIF2, MIF3, MIM, MIOX5, MIR156a,
MIR156c, MIR156e, MIR157a, MIR157b, MIR158b, MIR159b, MIR160a, MIR160b, MIR160c, MIR161, MIR162b, MIR164b, MIR164c, MIR165b, MIR166a, MIR166b, MIR166c, MIR166d, MIR166e, MIR166f, MIR167a, MIR167c, MIR168a, MIR168b, MIR169b,
MIR169e, MIR169f, MIR169k, MIR169m, MIR172a, MIR172b, MIR172c, MIR172d, MIR172e, MIR173, MIR319a, MIR319b, MIR393a, MIR393b, MIR394a, MIR394b, MIR395d, MIR395e, MIR396a, MIR396b, MIR397a, MIR399a, MIR399c, MIR402, MIR405a,
MIR405b, MIR405d, MIR407, MIR408, MIR413, MIR416, MIR417, MIR418, MIR472, MIR822, MIR823, MIR824, MIR825, MIR830, MIR831, MIR834, MIR839, MIR842, MIR844, MIR845a, MIR849, MIR857, MIR858a, MIR862, MIR863,
MIR865, MIR866, MIR867, MIRO1, MIZ1, MKK10, MKK3, MKK4, MKK7, MKP1, MKS1, ML1, ML2, ML5, MLO1, MLO10, MLO12, MLO13, MLO14, MLO2, MLO6, MLO7, MLO8, MLO9, MLP165,
MLP168, MLP28, MLP31, MLP328, MMD1, mMDH1, MMT, MMZ2, MMZ3, MNS1, MNS2, MOB1-like, MOD1, MOL1, MOR1, MORF9, MOS11, MP, MPC, MPK1, MPK10, MPK14, MPK15, MPK16, MPK18,
MPK7, MPL1, MRD1, MRL1, MRLK, MSBP1, mSFC1, MSL10, MSL5, MSL6, MSL9, MSR1, MSRA5, MSRB1, MSRB2, MSRB7, MSRB8, MSRB9, MSS1, MSS3, MST1, MT2A, MT2B, MTA, MTACP-1,
MTHFR2, mtHsc70-1, mtLPD2, MTM2, MTO1, MTO2, MUB1, MUB2, MUB4, MUB6, MUG6, MUM2, MUR1, MUR4, MVD1, MYA2, MYB0, MYB100, MYB101, MYB102, MYB104, MYB105, MYB107, MYB108, MYB109,
MYB111, MYB112, MYB113, MYB115, MYB116, MYB118, MYB119, MYB13, MYB14, MYB15, MYB17, MYB2, MYB20, MYB21, MYB22, MYB23, MYB26, MYB27, MYB28, MYB29, MYB3, MYB30, MYB305, MYB31, MYB32,
MYB33, MYB34, MYB36, MYB37, MYB3R2, MYB40, MYB41, MYB43, MYB46, MYB47, MYB49, MYB50, MYB51, MYB52, MYB53, MYB55, MYB58, MYB59, MYB6, MYB61, MYB62, MYB66, MYB68, MYB69, MYB7,
MYB70, MYB73, MYB77, MYB78, MYB79, MYB80, MYB81, MYB84, MYB85, MYB86, MYB87, MYB9, MYB90, MYB92, MYB95, MYB96, MYB99, MYBC1, MYC2, MYC4, MYR1, NAC001, NAC005, NAC007, NAC010,
NAC014, NAC028, NAC036, NAC038, NAC044, NAC045, NAC046, NAC047, NAC048, NAC049, NAC050, NAC052, NAC057, NAC061, NAC062, NAC067, NAC069, NAC071, NAC073, NAC074, NAC075, NAC077, NAC080, NAC083, NAC085,
NAC088, NAC090, NAC096, NAC097, NAC099, NAC100, NAC101, NAC103, NAC2, NAC3, NAC6, NAD-ME2, NADK1, NADP-ME2, NADP-ME3, NAF1, NAGS2, NAI2, NAKR1, NAKR3, NAM, NANA, NAP, NAP1;1, NAP5,
NAP57, NAPRT1, NAS4, NAT7, NAT8, NCBP, NCED2, NCED3, NCED5, NCED9, NCLPP7, NCRK, NDB1, NdhT, NDL1, NDPK2, NDT1, NEK1, NEK2, NEK3, NEK4, Nek7, NET1A, NET1B, NET1C,
NET1D, NET2D, NF-YA2, NF-YA3, NF-YA4, NF-YA5, NF-YA6, NF-YA9, NF-YB10, NF-YB2, NF-YB3, NF-YB7, NF-YB8, NF-YC11, NF-YC3, NF-YC6, NF-YC7, NF-YC8, NFU1, NFU3, NGA1, NGA3, NGA4, NHD2, NHL2,
NHL25, NHX1, NHX5, NHX8, NIA2, NIG1, NIK1, NIK2, NIK3, NIMIN-2, NIMIN1, NINJA, NIP2, NIP2;1, NIP3;1, NIP4;2, NIP5;1, NIT2, NIT3, NKS1, NLA, NLP7, NMT1, NMT2, NOGC1,
NOI, NOL, NOV, NP1, NP2, NP3, NPC2, NPC3, NPG1, NPGR2, NPH3, NPH4, NPQ4, NPQ6, NPR4, NPX1, NPY3, NPY5, NRAMP1, NRAMP2, NRAMP3, NRB4, NRP1, NRPA1, NRPA2,
NRPB3, NRPB4, NRPB6A, NRPB8A, NRPB8B, NRPC2, NRPD1A, NRPD7, NRPE5, NRPE7, NRS/ER, NRT1.1, NRT1.5, NRT1.7, NRT1.8, NRT1.9, NRT2.2, NRT2.3, NRT2.4, NRT2.6, NSF, NSH5, NSP1, NST-K1, NST1,
NTF2B, NTL, NTL9, NTMC2T6.1, NTRA, NTT, NTT1, NUC, NUDT17, NUDT18, NUDT20, NUDT22, NUDT4, NUDT8, NUDX15, NUDX23, NUDX25, NUDX27, NUP1, NYC1, OASC, OBP1, OBP2, OBP3, OCT1,
OCT2, OEP7, OFP1, OFP12, OFP13, OFP16, OFP17, OFP2, OFP3, OFP5, OFP6, OFP7, OFP8, OFP9, OLEO3, OMT1, OPS, OPT3, OPT5, OPT9, ORC3, ORC5, ORG4, ORP2A, ORP2B,
ORP4C, ORTHL, OTP43, OTP51, OVA1, OVA4, OVA9, OWL1, OXP1, OXS2, OXS3, OZS1, P4H5, P5CS1, PA2, PA200, PAA1, PAB1, PAB2, PAB8, PAC1, PAD3, PAD4, PAH1, PAL3,
PAL4, PAO2, PAO5, PAP1, PAP10, PAP14, PAP17, PAP18, PAP19, PAP2, PAP20, PAP25, PAP26, PAP28, PAP3, PAPP2C, PARG2, PARP1, PARP2, PARVUS, PAS2, PATL1, PBB2, PBC2, PBE1,
PBL1, PBP1, PBRP, pBRP2, PBS1, PBS3, PC1, PCB2, PCFS4, PCK1, PCN, PCR11, PCR2, PDAT, PDCB1, PDCB4, PDE135, PDE331, PDE345, PDF1.5, PDF2, PDF2.1, PDF2.5, PDIL1-5, PDIL5-3,
PDLP1, PDLP2, PDLP3, PDLP6, PDLP7, PDV1, PECT1, PEI1, PELPK2, PEN1, PEN2, PEN3, PEP, PEPC1, PEPKR1, PERK1, PERK10, PERK14, PERK15, PERK3, PERK8, PES1, PES2, PETC, PEX6,
PFA-DSP1, PFA-DSP2, PFA-DSP3, PFD3, PFI, PFK3, PFK5, PFK7, PFN2, PFT1, PG1, PG2, PGA4, PGDH, PGIP1, PGK1, PGL1, PGL5, PGM, PGM2, PGP1, PGP10, PGR3, PGRL1B, PGSIP1,
PGSIP3, PGY2, PHB, PHB3, PHB7, PHI-1, PHO1, PHO1;H1, PHO2, PHOT1, Phox3, Phox4, PHR1, PHT1;1, PHT1;2, PHT1;5, PHT3;3, PHT4;2, PHT4;3, PHV, PHYA, PHYB, PHYE, PHYLLO, PI,
PI-4KBETA2, PI4K GAMMA 7, PID, PID2, PIF3, PIF7, PIL1, PIL2, PIL5, PIN1, PIN3, PIN4, PIN6, PIN8, PIP1;4, PIP1B, PIP1C, PIP2;5, PIP2;8, PIP2A, PIP3, PIP5K1, PIP5K2, PIP5K3, PIP5K9,
PIR121, PIRL3, PIRL4, PIRL5, PIS1, PIT1, PK1B, PKp3, PKR2, PKT3, PLA-I{gamma}1, PLA2-ALPHA, PLAT3, PLC1, PLC8, PLC9, PLIM2b, PLL1, PLL4, PLP8, PLR1, PLT1, PLT2, PMAT1, PMD2,
PME1, PME3, PME31, PME38, PMEAMT, PMEPCRA, PMEPCRF, PMR6, PMT6, PNG1, PnsB4, POL, POLD4, POLGAMMA1, POLGAMMA2, POLH, POP2, POR C, PP2-A1, PP2-A10, PP2-A11, PP2-A14, PP2-A2, PP2-A5, PP2-A6,
PP2-A7, PP2-B14, PP2-B4, PP2-B5, PP2-B6, PP2-B7, PP2A, PP2C52, PPa2, PPa5, PPC1, PPC2, PPC3, PPC4, PPCK1, PPDK, PPI1, PPI2, pPLAIIIbeta, PPOX, PPX2, PQL3, PR-1-LIKE, PR1, PR5K,
PRA1.F4, PRA1.G2, PRAF1, PRB1, PRE5, PRF1, PRK, PRK2A, PRK4, PRK5, PRK6, PRL1, PRMT3, PRN, PROPEP2, PROPEP4, PROT2, PRP2, PRP40A, PRP40B, PRR1, PRR2, PRS, PRSL1, Prx37,
PRX52, PRXCB, PRXQ, PRXR1, PSAD-1, PSAG, PSAO, PSBP-1, PSD1, PSD2, PSD3, PSI-P, PSK1, PSK5, PSK6, PSKR1, PSL4, PSRP4, PSRP6, PSS1, PSY1R, PTAC4, PTB3, PTF1, PTI1-4,
PTL, PTR1, PUB12, PUB13, PUB15, PUB17, PUB18, PUB22, PUB23, PUB25, PUB29, PUB38, PUB4, PUB43, PUB8, PUB9, PUM1, PUM11, PUM12, PUM13, PUM17, PUM3, PUM5, PUM6, PUM7,
PUM8, PUM9, PUP11, PUP18, PUP19, PUP4, PUP5, PUR2, PUT2, PUT4, PUX2, PUX4, PWD, PXN, PXY, PYE, PYK10, PYL1, PYL10, PYL11, PYL12, PYL4, PYL6, PYR1, QC,
QQT2, QRT2, QRT3, QS, QUL1, QUL2, QWRF2, QWRF4, RAB1A, RAB7A, RAB7B, RABA1d, RABA1f, RABA1g, RABA4C, RABG3A, RABG3B, RABG3d, RABH1e, RAC10, RAC2, RAC6, RAD23D, RAD50, RAD51B,
RAD9, RALFL12, RALFL13, RALFL19, RALFL22, RALFL24, RALFL26, RALFL27, RALFL3, RALFL33, RALFL4, RALFL5, RALFL8, RAN1, RAN4, RanBPM, RAP, RAP2.2, RAP2.4, RAP2.6, RAT5, RAV1, RAX2, RbcX1, RBE,
RBL, RBL14, RBL2, RBL4, RBL6, RBOH F, RBP1, RBP45A, RBP45B, RBP47A, RBP47C, RBP47C', RCAR1, RCAR3, RCD1, RCI2A, RCI3, RD20, RD21A, RE2, REF6, REM22, REV, RFC1, RFC3,
RFR1, RGA1, RGD3, RGF2, RGF4, RGF5, RGF7, RGL2, RGLG1, RGLG2, RGP2, RGS1, RGTA2, RGTB2, RGXT1, RGXT3, RH39, RHA1A, RHA1B, RHA2A, RHA3A, RHA3B, RHB1A, RHD1, RHD3,
RHD6, RHF2A, RHM1, RHS17, RHS19, RIC10, RIC2, RIC4, RIC7, RID3, RIE1, RIN1, RIN4, RING, RING1A, RIP1, RIP2, RIP3, RIP4, RIP5, RK1, RK3, RKD5, RKF1, RKP,
RL3, RLK1, RLK4, RLP14, RLP18, RLP24, RLP29, RLP38, RLP46, RLP52, RLP53, RLP56, RLP6, RLP7, RMA2, RMI1, RNR2A, RNS1, RNS3, ROC1, ROC5, ROC7, ROD1, ROP9, ROPGAP3,
ROPGEF10, ROPGEF13, ROPGEF14, ROPGEF2, ROPGEF3, ROPGEF5, ROPGEF8, ROPGEF9, ROS4, ROT3, ROXY1, ROXY2, RPB5E, RPK1, RPK2, RPL, RPL12-B, RPL23AB, RPL34, RPL9, RPN10, RPN8A, RPP4, RPS17, RPS2,
RPS28, RPT2, RPT4A, RPT5A, RR12, RR13, RR16, RR2, RR20, RR21, RR22, RR23, RR24, RR3, RR5, RRF, RRP41, RRS1, RRTF1, RS31, RS41, RSH1, RSH2, RSL1, RSL2,
RSL4, RST1, RTE1, RTFL10, RTFL15, RTFL18, RTFL19, RTFL2, RTFL21, RTFL3, RTFL5, RTFL7, RTFL8, RTNLB3, RTV1, RUG1, RUL1, RUP2, RUXF, RVE2, RXF12, RXF26, SAB, SAC51, SADHU1-2,
SADHU2-1, SADHU3-1, SADHU3-2, SADHU5-2, SAG101, SAG13, SAG20, SAG21, SAH7, SAHH2, SAM-2, SAMC1, SAP, SAP130a, SAP7, SAPX, SAR1B, SARD1, SARK, SAUR36, SAY1, SBE2.2, SBH1, SBT4.12, SBT5.4,
SC3, SCAB1, SCC3, SCL1, SCL13, SCL14, SCL3, SCL30, SCN1, SCO2, SCO3, SCP2, scpl10, SCPL11, SCPL12, SCPL13, scpl14, scpl18, scpl20, scpl28, scpl3, SCPL32, SCPL34, scpl35, scpl39,
scpl41, scpl44, SCPL45, scpl46, scpl47, scpl48, SCPL7, SCPL9, SCR, SCRL14, SCRL16, SCRL20, SCRL21, SCRL23, SCRL9, SCY1, SD1-29, SD2-5, SDE3, SDE5, SDF2, SDG16, SDG21, SDG25, SDG29,
SDG37, SDG38, SDH4, SDH6, SDH8, SDN1, SDN2, SDR1, SDR2, SDR5, SEC, SEC1A, SEC8, SECA2, SEH, SEP1, SEP2, SEP3, SEP4, SERAT2;1, SERAT2;2, SERK1, SERK2, SERK4, SERK5,
SETH6, SEU, SEX1, SFC, SFH3, SFP1, SFP2, SFR6, SGB1, SGP2, SGR4, SGR5, SGR9, SGT1A, SHA, SHB, SHB1, SHH2, SHI, SHM4, SHM7, SHN1, SHOT1, SHP1, SHP2,
SHS1, SHV2, SHV3, SHW1, SHY2, SIAR1, SIB1, SIB2, SIG2, SIGC, SIGE, SIM, SINAT2, SIP1, SIP1;2, SIP2;1, SIP3, SK 11, SK1, SK15, SK16, SK19, SK20, SK3, SK32,
SK4, SK8, SK9, SKIP2, SKIP5, SKIP6, SKOR, SKS1, sks12, sks17, sks18, sks5, SKS6, SKU5, SLAH1, SLAH4, SLK1, SLK2, SLK3, SLP3, SLY1, SLY2, SMAP1, SMAP2, SMO1-1,
SMT2, SMZ, SNAP29, SNAP33, SNC4, SNF4, SNF7.2, SNL3, SNOR105, SNOR77, SnRK1.3, SNRK2.10, SNRK2.3, SOB3, SOB5, SOG1, SOL1, SON1, SOS2, SOS3, SOS4, SOT7, SP1L2, SP1L3, SP1L4,
SPC98, SPD1, SPDS1, SPH1, SPI, SPK1, SPL, SPL10, SPL12, SPL14, SPL15, SPL4, SPL5, SPL7, SPL9, SPP2, SPPL2, SPS1, SPS1F, SPT, SPX1, SPX2, SQE2, SQE3, SQE6,
SQP2, SR1, SRF1, SRF2, SRF5, SRF6, SRF7, SRF8, SRG1, SRO2, SRO3, SRP2, SRP3, SRS2, SRS3, SRS5, SS1, SS3, SS4, SSI2, SSL1, SSL3, SSN2, SSP5, SSR16,
ST2A, ST4A, STH, STI, STK, STL2P, STM, STN1, STN7, STOP1, STP1, STP2, STP4, STP6, STRS1, STRS2, STT3A, STY46, SUA, SUB1, SUC1, SUC2, SUC5, SUE4, SUF4,
SULTR1;1, SULTR1;2, SULTR1;3, SULTR2;1, SULTR3;1, SULTR3;4, SULTR4;1, SUP, SUR1, SUS1, SUS3, SUS4, SUS6, SUT2, SUT4, SUVH1, SUVH7, SUVH9, SUVR5, SVL1, SVL4, SVL5, SVR7, SWEET1, SWEET10,
SWEET11, SWEET12, SWEET13, SWEET14, SWEET2, SWEET3, SWEET4, SWEET6, SWEET7, SWEET8, SWEET9, SWEETIE, SWN, SYD, SYN3, SYN4, SYP112, SYP124, SYP131, SYP23, SYP42, SYP52, SYP72, SYTA, SYTB,
SYTD, SZF1, TAA1, TADA, TAF2, TAFII15, TAG1, TAP38, TAS1B, TAS1C, TASIR-ARF, TBL1, TBL11, TBL13, TBL14, TBL19, TBL22, TBL26, TBL28, TBL32, TBL34, TBL35, TBL36, TBL39, TBL41,
TBL42, TBL43, TBL8, TBP1, TCH4, TCP1, TCP14, TCP16, TCP2, TCP20, TCP24, TCP3, TCP4, TCP5, TCP8, TCP9, TCX2, TED4, TEJ, TEL1, TEL2, TEM1, TES, TET14, TET3,
TET5, TET7, TET8, TFIIB, TFL1, TFL2, TGA1, TGA10, TGA3, TGA6, TGA9, TGG1, TGG2, TGH, TH7, TH8, TH9, THAS1, THE1, THO1, THO7, THX, THY-1, TIC, Tic20-IV,
Tic20-V, Tic32-IVa, Tic62, TIF3B1, TIFY8, TIM, TIM17-2, TIM44-2, TIM8, TIM9, TIN1, TINY2, TIP1;3, TIP2, TIR1, TKI1, TKPR2, TLL1, TLP-3, TLP1, TLP10, TLP11, TLP3, TLP9, TMK1,
TMKL1, TMN6, TMT1, TMT2, TOC120, TOC132, TOC34, Toc90, TOE2, TOE3, TOM20-3, TOM3, TOP1ALPHA, TOPP1, TOPP4, TOPP5, TOPP6, TOR, TPD1, TPK1, TPL, TPPD, TPPE, TPPF, TPPG,
TPPH, TPPI, TPPJ, TPR1, TPR12, TPR16, TPR2, TPR5, TPR7, TPR9, TPS04, TPS1, TPS10, TPS11, TPS12, TPS2, TPS5, TPS7, TPS8, TRA2, TRE1, TRFL10, TRFL3, TRFL6, TRM11,
TRM12, TRM13, TRM14, TRM15, TRM19, TRM20, TRM21, TRM22, TRM23, TRM24, TRM25, TRM26, TRM27, TRM28, TRM30, TRM31, TRM4, TRM7, TRM9, TRN1, TRN2, TROL, TRP1, TRY, TRZ4,
TSA1, TSD2, TSF, TSM1, TSO2, TT10, TT12, TT16, TT5, TT7, TT8, TTG2, TTL, TTL1, TTL2, TTL4, TUB2, TUBG1, Tudor2, TXR1, U1A, U3B, U49.1, U60.1F, UAP56a,
UBC10, UBC11, UBC14, UBC2, UBC20, UBC22, UBC23, UBC25, UBC29, UBC30, UBC31, UBC36, UBC5, UBC6, UBC8, UBL5, UBP1, UBP11, UBP13, UBP14, UBP16, UBP18, UBP1A, UBP1B, UBP20,
UBP21, UBP22, UBP23, UBP26, UBP27, UBP5, UBQ1, UBQ10, UBQ12, UBQ3, UCC2, UCN, UCNL, UCP2, UCP5, UFO, UGD3, UGE1, UGE3, UGE5, UGP1, UGT71B5, UGT71C3, UGT72B3, UGT72E2,
UGT73B2, UGT73D1, UGT74D1, UGT74F1, UGT75B1, UGT76B1, UGT76E1, UGT78D3, UGT80B1, UGT85A1, UGT85A2, UGT85A5, UGT85A7, UGT87A2, UKL3, UMAMIT1, UMAMIT11, UMAMIT12, UMAMIT14, UMAMIT16-psi, UMAMIT17, UMAMIT20, UMAMIT21, UMAMIT22, UMAMIT23,
UMAMIT25, UMAMIT27, UMAMIT28, UMAMIT29, UMAMIT30, UMAMIT31, UMAMIT32, UMAMIT34, UMAMIT35, UMAMIT41, UMAMIT42, UMAMIT45, UMAMIT47, UMAMIT8, UND, UNE1, UNE10, UNE12, UNE2, UNE4, UNE9, UPL1, UPL4, UPL5, UPS1,
URH1, URO, UTR2, UTR6, UVR3, UVR8, UXS3, VAD1, VAL3, VAM3, VAMP711, VAMP713, VAMP721, VAMP725, VAP27-1, VCL1, VEL1, VEL2, VFB2, VGDH1, VGDH2, VHA-A1, VHA-A2, VHA-A3, VHA-E2,
VIIIA, VIN3, VIP1, VIP5, VIT1, VLN1, VLN2, VLN3, VLN4, VND1, VPS11, VPS15, VPS22, VPS24.2, VPS26A, VPS26B, VPS28-1, VPS34, VPS41, VPS54, VPS60.1, VSR7, VTC2, VTE5, WAK1,
WAK3, WAT1, WAVH1, WDR55, WDR5a, WES1, WIH1, WIN2, WIP1, WIP3, WIP4, WIP5, WLIM2a, WNK1, WNK2, WNK5, WNK9, WOL, WOX1, WOX11, WOX12, WOX13, WOX14, WOX2, WOX4,
WOX5, WOX7, WOX8, WPP1, WPP2, WPP3, WR3, WRI1, WRI4, WRKY14, WRKY15, WRKY17, WRKY18, WRKY2, WRKY20, WRKY21, WRKY23, WRKY25, WRKY27, WRKY28, WRKY29, WRKY30, WRKY32, WRKY35, WRKY36,
WRKY39, WRKY4, WRKY41, WRKY42, WRKY47, WRKY48, WRKY51, WRKY53, WRKY54, WRKY55, WRKY59, WRKY60, WRKY61, WRKY62, WRKY64, WRKY65, WRKY66, WRKY69, WRKY7, WRKY70, WRKY71, WRKY74, WRKY75, WRKY8, WRR4,
WSIP2, WUS, WVD2, XBAT32, XBCP3, XCP1, XCP2, XCT, XERICO, XGD1, XI-I, XIC, XIF, XIG, XIP1, XK-2, XLG2, XLG3, XND1, XPB1, XPO1B, XRCC2, XRCC4, XRI1, XRN3,
XRN4, XTH10, XTH11, XTH14, XTH15, XTH16, XTH26, XTH28, XTH29, XTH30, XTH31, XTH32, XTH4, XTH7, XTH8, XTH9, XYL1, XYL4, XYP2, YAB2, YAB3, YAK1, YSL1, YSL3, YSL8,
YUC1, YUC3, YUC4, YUC5, YUC6, YUC8, YUC9, YY1, ZAC, ZAT11, ZAT6, ZCF125, ZCF37, ZF14, ZFN1, ZFN2, ZFP3, ZFP4, ZFP5, ZFP7, ZFP8, ZIF1, ZIFL1, ZIFL2, ZIGA4,
ZIP1, ZIP3, ZIP5, ZIP6, ZIP7, ZIP8, ZML1, ZPR1, ZPR2, ZPR3, ZPR4, ZTL, ZW2, ZW9
